Set: pyruvate metabolic process (GO:0006090)
Species: Caenorhabditis elegans
Database: WormEnrichr library GO Biological Process GeneRIF Predicted zscore
Set type: genes predicted for the term from their co-expression with genes already linked to it

Genes (200):
aakg-5, abhd-3.1, acer-1, acl-2, acl-4, acl-8, acp-6, acs-11, acs-19, air-1, aka-1, algn-9, app-1, arl-8, azin-1, B0238.9, B0261.7, bath-44, bckd-1B, bre-3, C01F1.6, C04B4.2, C09G9.1, C16C10.1, C17G10.13,
C17H12.2, C30F12.2, C32F10.8, C34B4.2, C36A4.4, C50F4.16, cchl-1, cct-2, cct-6, cdc-48.1, cey-3, cgt-3, clh-3, cpn-1, crh-2, ctns-1, cyb-2.1, cyk-7, cyld-1, D2030.2, dab-1, dagl-2, dhs-22, dlst-1, dpf-5,
dvc-1, eat-6, egg-3, egl-4, eif-2A, elo-1, emb-8, enol-1, erfa-3, F07H5.10, F17H10.1, F25B4.7, F25B5.3, F28C1.3, F32B5.6, F35C11.5, F35G2.1, F37A4.1, F53E4.1, F58B3.6, fat-2, fat-4, fat-6, fath-1, fbxl-3,
frm-10, gcc-2, gdh-1, gldi-2, gldi-5, gmps-1, got-2.2, gpdh-3, gras-1, gsy-1, gtbp-1, him-3, hmgr-1, hrdl-1, hxk-1, ikke-1, ima-2, ipgm-1, ipla-1, ipla-6, K02D10.1, K07H8.2, kdin-1, letm-1, lotr-1,
lsl-1, lst-4, M01F1.4, M01H9.3, mak-1, mboa-2, mdh-1, mdh-2, mex-5, mina-1, mlcd-1, mmcm-1, mspn-1, mtm-6, nish-1, nmrk-1, nte-1, obr-4, oma-2, ooc-3, oops-1, paqr-1, pas-1, pas-6, pas-7,
pde-2, pdhk-2, pfn-1, pgk-1, pgl-2, pgm-1, phb-2, pho-5, pitr-1, plin-1, plst-1, pos-1, ppm-1.A, prel-3, prmt-5, prom-1, ptc-1, puf-5, puf-6, pyc-1, R02F2.4, R05D3.12, R10H10.7, R31.2, rab-6.1,
rabx-5, rad-54.L, ran-3, ric-7, rml-1, rpt-1, sahd-1, scav-2, sel-11, sgt-1, skn-1, slc-30A9, slfl-5, sms-1, spn-4, sptl-1, sqv-7, srdf-3, str-176, suco-1, T04A8.7, T05A7.1, T05H10.1, T07E3.3, T09B4.2,
T09F3.2, T13F2.6, T23B12.6, tpi-1, tre-2, uba-1, upp-1, vha-7, vpr-1, vps-35, W01A11.1, W05F2.3, W08F4.3, xnd-1, xrep-4, Y32H12A.7, Y41E3.7, Y73B6BL.23, zer-1, zipt-7.1, ZK1320.9, ZK546.2, ZK829.7, ztf-17, zyg-11
